# cytoplasmic microtubule organization

Organism: Dictyostelium discoideum
Source: Gene Ontology annotations
Aspect: biological process
Evidence codes: IBA biological aspect of ancestor; IEA electronic annotation; IGI genetic interaction; IMP mutant phenotype; ISS sequence or structural similarity

A process that is carried out at the cellular level which results in the assembly, arrangement of constituent parts, or disassembly of structures formed of microtubules and associated proteins in the cytoplasm of a cell.

Genes annotated directly (8):
- dhcA (cytoplasmic dynein heavy chain): acts upstream of or within, IMP PMID:8816999 | involved in, IBA
- hook (hook family protein): acts upstream of or within, ISS | involved in, IEA; IBA
- kif10 (kinesin family member 10): involved in, IGI with dhcA PMID:18430243
- kif8 (WD40 repeat-containing protein): acts upstream of or within, IGI with dhcA PMID:18430243
- spc97 (spindle pole body component 97): involved in, IBA
- spc98 (spindle pole body component 98): involved in, IBA
- tbcB (tubulin folding cofactor B): involved in, IBA
- tubC (gamma tubulin): involved in, IEA

Further genes annotated to more specific terms (2):
tacc1, DDB_G0278809

Identifier: GO:0031122
Synonyms: cytoplasmic microtubule organisation
Parent terms: is a microtubule cytoskeleton organization; is a supramolecular fiber organization
Child terms with annotated genes: astral microtubule organization (2)
